# Churg-Strauss Syndrome

Organism: Homo sapiens
Source: Harmonizome dataset CTD Gene-Disease Associations
Set type: disease
Association: gene-disease associations by manual literature curation
Measurement: association by literature curation

A vasculitits that is systemic vasculitis realized as blood vessel inflammation and has_symptom asthma along with hay fever, rash and gastrointestinal bleeding. (Human Disease Ontology, DOID_3049)

Genes (17):
- TNF (tumor necrosis factor)
- CYP3A4 (cytochrome P450 family 3 subfamily A member 4)
- IL6 (interleukin 6)
- ABCB1 (ATP binding cassette subfamily B member 1)
- IL4 (interleukin 4)
- CYP2C9 (cytochrome P450 family 2 subfamily C member 9)
- ABCC1 (ATP binding cassette subfamily C member 1 (ABCC1 blood group))
- POMC (proopiomelanocortin)
- CAT (catalase)
- NOS2 (nitric oxide synthase 2)
- GSTM1 (glutathione S-transferase mu 1)
- IL1B (interleukin 1 beta)
- IFNG (interferon gamma)
- IL5 (interleukin 5)
- CCL2 (C-C motif chemokine ligand 2)
- CYP2C19 (cytochrome P450 family 2 subfamily C member 19)
- CXCL8 (C-X-C motif chemokine ligand 8)

Link: http://ctdbase.org/detail.go?type=disease&acc=MESH:D015267
